# response to endoplasmic reticulum stress (GO:0034976)

Organism: Homo sapiens
Source: miEAA, GO Annotations indirect mature

microRNAs (1192):
hsa-miR-211-3p hsa-miR-200b-3p hsa-miR-100-3p hsa-miR-4720-3p hsa-miR-1343-5p hsa-miR-558 hsa-miR-329-3p hsa-miR-1976 hsa-miR-3926 hsa-miR-4689 hsa-miR-4756-3p hsa-miR-4736 hsa-miR-10b-5p hsa-miR-144-3p hsa-miR-376c-3p hsa-miR-6745 hsa-miR-6808-5p hsa-miR-433-5p hsa-miR-3915 hsa-miR-4662a-3p hsa-miR-222-3p hsa-miR-590-3p hsa-miR-3192-3p hsa-miR-146a-5p hsa-miR-8057
hsa-miR-4700-3p hsa-miR-4635 hsa-miR-7-5p hsa-miR-7853-5p hsa-miR-590-5p hsa-miR-5088-5p hsa-miR-211-5p hsa-miR-3713 hsa-miR-4329 hsa-miR-301a-3p hsa-miR-548x-3p hsa-miR-7158-3p hsa-miR-6840-3p hsa-miR-645 hsa-miR-195-5p hsa-miR-124-3p hsa-miR-23b-3p hsa-miR-548h-3p hsa-miR-4743-3p hsa-miR-6743-5p hsa-miR-6870-5p hsa-miR-6732-5p hsa-miR-6130 hsa-miR-5008-5p hsa-miR-4676-5p
hsa-miR-802 hsa-miR-4430 hsa-miR-4505 hsa-miR-3688-5p hsa-miR-1237-3p hsa-miR-3127-5p hsa-miR-3918 hsa-miR-186-3p hsa-miR-593-5p hsa-miR-3171 hsa-miR-550a-5p hsa-miR-371b-5p hsa-miR-5584-5p hsa-miR-6757-3p hsa-miR-3192-5p hsa-miR-7515 hsa-miR-508-5p hsa-miR-4773 hsa-miR-6797-5p hsa-miR-302d-5p hsa-miR-2052 hsa-miR-25-5p hsa-miR-31-5p hsa-miR-3928-3p hsa-miR-877-5p
hsa-miR-7113-3p hsa-miR-4708-5p hsa-miR-1226-3p hsa-miR-542-3p hsa-miR-3154 hsa-miR-4524b-3p hsa-miR-5003-5p hsa-miR-1185-5p hsa-miR-493-3p hsa-miR-888-3p hsa-miR-203a-3p hsa-miR-4422 hsa-miR-342-3p hsa-miR-6849-3p hsa-miR-4653-5p hsa-miR-6878-5p hsa-miR-670-5p hsa-miR-6077 hsa-miR-3668 hsa-miR-130a-5p hsa-miR-577 hsa-miR-4507 hsa-miR-548au-3p hsa-miR-15a-5p hsa-miR-26a-5p
hsa-miR-130b-3p hsa-miR-3180-5p hsa-miR-193a-3p hsa-miR-6778-3p hsa-miR-4775 hsa-miR-5699-3p hsa-miR-675-5p hsa-miR-518c-5p hsa-miR-30d-5p hsa-miR-6824-5p hsa-miR-5580-5p hsa-miR-584-3p hsa-miR-181d-5p hsa-miR-6833-5p hsa-miR-8064 hsa-miR-1256 hsa-miR-4537 hsa-miR-27a-5p hsa-miR-3714 hsa-miR-6818-5p hsa-let-7c-5p hsa-miR-4787-5p hsa-miR-192-5p hsa-miR-6733-3p hsa-miR-490-3p
hsa-miR-4682 hsa-miR-3170 hsa-miR-365b-3p hsa-miR-30a-5p hsa-miR-519d-5p hsa-miR-6513-5p hsa-miR-8067 hsa-miR-6794-5p hsa-miR-34b-3p hsa-miR-519d-3p hsa-miR-4770 hsa-miR-203b-3p hsa-miR-4528 hsa-miR-548n hsa-miR-5191 hsa-miR-484 hsa-miR-6514-3p hsa-miR-8085 hsa-miR-519e-5p hsa-miR-374a-3p hsa-miR-202-3p hsa-miR-644a hsa-miR-5683 hsa-miR-7847-3p hsa-miR-325
hsa-miR-6779-5p hsa-miR-6872-3p hsa-miR-1914-5p hsa-miR-4539 hsa-miR-4680-5p hsa-miR-7157-5p hsa-miR-3184-3p hsa-miR-297 hsa-miR-2053 hsa-miR-192-3p hsa-miR-23c hsa-miR-3127-3p hsa-miR-10a-5p hsa-miR-520e-3p hsa-miR-7977 hsa-miR-30d-3p hsa-miR-3675-3p hsa-miR-627-5p hsa-miR-6504-5p hsa-miR-5703 hsa-miR-376a-5p hsa-miR-200c-3p hsa-miR-6895-3p hsa-miR-497-5p hsa-miR-130a-3p
hsa-miR-1297 hsa-miR-378f hsa-miR-6504-3p hsa-miR-6817-3p hsa-miR-4450 hsa-miR-4276 hsa-miR-665 hsa-miR-548av-3p hsa-miR-6499-3p hsa-miR-3927-3p hsa-miR-4424 hsa-miR-3120-5p hsa-miR-302e hsa-miR-4491 hsa-miR-486-3p hsa-miR-488-3p hsa-miR-6858-3p hsa-miR-4688 hsa-miR-33a-3p hsa-miR-200a-3p hsa-miR-8087 hsa-miR-592 hsa-miR-4451 hsa-miR-548e-3p hsa-miR-3163
hsa-miR-642a-3p hsa-miR-3133 hsa-miR-328-5p hsa-miR-552-5p hsa-miR-302a-3p hsa-miR-573 hsa-miR-4786-5p hsa-miR-1283 hsa-miR-335-5p hsa-miR-6893-5p hsa-miR-499a-3p hsa-miR-193b-5p hsa-miR-6730-3p hsa-miR-511-3p hsa-miR-891a-3p hsa-miR-3167 hsa-miR-549a-3p hsa-miR-744-3p hsa-miR-302b-5p hsa-miR-135a-3p hsa-miR-7151-3p hsa-miR-543 hsa-miR-93-5p hsa-miR-122-5p hsa-miR-421
hsa-miR-668-3p hsa-miR-128-3p hsa-miR-4310 hsa-miR-6766-5p hsa-miR-610 hsa-miR-4683 hsa-miR-3115 hsa-miR-1305 hsa-miR-6887-5p hsa-miR-3923 hsa-miR-5007-5p hsa-miR-520d-5p hsa-miR-3122 hsa-miR-3935 hsa-miR-302a-5p hsa-miR-4739 hsa-miR-3690 hsa-miR-6782-5p hsa-miR-20b-3p hsa-miR-382-5p hsa-miR-1299 hsa-miR-4726-3p hsa-miR-5006-3p hsa-miR-376a-2-5p hsa-miR-544b
hsa-miR-6843-3p hsa-miR-125b-2-3p hsa-miR-133a-3p hsa-miR-503-5p hsa-miR-6854-5p hsa-miR-4466 hsa-miR-7109-5p hsa-miR-6761-5p hsa-miR-378b hsa-miR-320a-3p hsa-miR-6134 hsa-miR-4512 hsa-miR-513c-5p hsa-miR-4710 hsa-miR-1200 hsa-miR-486-5p hsa-miR-4522 hsa-miR-27b-3p hsa-miR-4464 hsa-miR-203b-5p hsa-miR-1827 hsa-miR-4497 hsa-miR-199a-5p hsa-miR-361-3p hsa-miR-378g
hsa-miR-377-5p hsa-miR-93-3p hsa-miR-32-5p hsa-miR-550a-3-5p hsa-miR-3126-3p hsa-miR-3129-5p hsa-miR-6781-3p hsa-miR-3157-3p hsa-miR-301b-5p hsa-miR-6512-5p hsa-miR-6790-3p hsa-miR-410-3p hsa-miR-5580-3p hsa-miR-101-3p hsa-miR-411-3p hsa-miR-4284 hsa-miR-3976 hsa-miR-6777-5p hsa-miR-3613-3p hsa-miR-6128 hsa-miR-603 hsa-miR-1468-3p hsa-miR-767-3p hsa-miR-5006-5p hsa-miR-4722-5p
hsa-miR-27b-5p hsa-miR-1233-5p hsa-miR-382-3p hsa-miR-4784 hsa-miR-4677-5p hsa-miR-1208 hsa-miR-6874-3p hsa-miR-378h hsa-miR-605-3p hsa-miR-1184 hsa-miR-6811-5p hsa-miR-548az-5p hsa-miR-6890-3p hsa-miR-374c-5p hsa-miR-3134 hsa-miR-143-5p hsa-miR-367-5p hsa-miR-593-3p hsa-miR-4270 hsa-miR-4701-5p hsa-miR-3173-3p hsa-miR-6890-5p hsa-miR-3175 hsa-miR-302c-3p hsa-miR-4645-3p
hsa-miR-4292 hsa-miR-2116-5p hsa-miR-4762-3p hsa-miR-509-3-5p hsa-miR-1202 hsa-miR-6867-5p hsa-miR-3176 hsa-miR-429 hsa-miR-520g-3p hsa-miR-122b-5p hsa-miR-3665 hsa-miR-4756-5p hsa-miR-3689b-3p hsa-miR-6789-3p hsa-miR-210-3p hsa-miR-4647 hsa-miR-4277 hsa-miR-564 hsa-miR-3117-5p hsa-miR-1298-3p hsa-miR-619-5p hsa-miR-4432 hsa-miR-1294 hsa-miR-1288-5p hsa-miR-378c
hsa-miR-188-5p hsa-miR-376c-5p hsa-miR-302f hsa-miR-6730-5p hsa-miR-32-3p hsa-miR-4482-3p hsa-miR-583 hsa-miR-1285-3p hsa-miR-4733-3p hsa-miR-4434 hsa-miR-1296-5p hsa-miR-329-5p hsa-miR-23a-5p hsa-miR-643 hsa-miR-145-5p hsa-miR-5189-5p hsa-miR-7154-5p hsa-miR-539-5p hsa-miR-4516 hsa-miR-223-5p hsa-miR-223-3p hsa-miR-6771-5p hsa-miR-4786-3p hsa-miR-892b hsa-miR-107
hsa-miR-4500 hsa-miR-4533 hsa-miR-548az-3p hsa-miR-4668-5p hsa-miR-6835-3p hsa-miR-562 hsa-miR-3652 hsa-miR-6732-3p hsa-miR-145-3p hsa-miR-450a-1-3p hsa-miR-502-5p hsa-miR-8055 hsa-miR-887-3p hsa-miR-4474-5p hsa-miR-143-3p hsa-let-7g-5p hsa-let-7a-2-3p hsa-miR-548e-5p hsa-miR-373-5p hsa-miR-4514 hsa-miR-940 hsa-miR-6089 hsa-miR-2355-5p hsa-miR-4755-5p hsa-miR-4667-3p
hsa-miR-5690 hsa-miR-3121-3p hsa-miR-1910-3p hsa-miR-142-3p hsa-miR-6776-5p hsa-miR-132-3p hsa-miR-6832-5p hsa-miR-4510 hsa-miR-519a-3p hsa-miR-6081 hsa-miR-140-3p hsa-miR-4654 hsa-miR-548am-3p hsa-miR-3913-5p hsa-miR-3664-5p hsa-miR-485-5p hsa-miR-19a-3p hsa-miR-942-5p hsa-miR-6884-3p hsa-miR-3919 hsa-miR-6809-5p hsa-miR-455-5p hsa-miR-6842-3p hsa-miR-4772-3p hsa-miR-4481
hsa-miR-4429 hsa-miR-548ah-3p hsa-miR-4426 hsa-miR-6847-5p hsa-miR-214-3p hsa-miR-588 hsa-miR-6887-3p hsa-miR-7-1-3p hsa-miR-510-5p hsa-miR-3137 hsa-miR-4274 hsa-miR-495-5p hsa-miR-34a-5p hsa-miR-330-5p hsa-miR-3671 hsa-miR-1303 hsa-miR-320d hsa-miR-6821-5p hsa-miR-664a-5p hsa-miR-4468 hsa-miR-2861 hsa-miR-27a-3p hsa-miR-219a-1-3p hsa-miR-4679 hsa-miR-5583-3p
hsa-miR-3929 hsa-miR-106a-3p hsa-miR-7844-5p hsa-miR-4255 hsa-miR-3646 hsa-miR-141-3p hsa-miR-411-5p hsa-miR-6733-5p hsa-miR-451b hsa-miR-6831-5p hsa-miR-374a-5p hsa-miR-6511a-5p hsa-miR-4421 hsa-miR-6086 hsa-miR-4763-5p hsa-miR-335-3p hsa-miR-4698 hsa-miR-4530 hsa-miR-4716-3p hsa-miR-373-3p hsa-miR-3921 hsa-miR-4655-5p hsa-miR-5001-3p hsa-miR-652-5p hsa-miR-1289
hsa-miR-520d-3p hsa-miR-3616-5p hsa-miR-6881-3p hsa-miR-514a-5p hsa-miR-887-5p hsa-miR-4326 hsa-miR-1912-3p hsa-miR-6721-5p hsa-miR-6720-5p hsa-miR-449b-5p hsa-miR-302d-3p hsa-miR-520c-3p hsa-miR-216b-5p hsa-miR-7705 hsa-miR-6508-5p hsa-miR-527 hsa-miR-6069 hsa-miR-365a-3p hsa-miR-541-3p hsa-miR-4755-3p hsa-miR-4716-5p hsa-miR-9-5p hsa-miR-371a-5p hsa-miR-30c-2-3p hsa-miR-5088-3p
hsa-miR-6852-5p hsa-miR-6124 hsa-miR-542-5p hsa-miR-621 hsa-miR-6842-5p hsa-miR-3672 hsa-miR-2392 hsa-miR-6074 hsa-miR-5089-3p hsa-miR-6746-5p hsa-miR-6740-3p hsa-miR-1228-3p hsa-miR-4678 hsa-miR-4460 hsa-miR-1199-5p hsa-miR-136-5p hsa-miR-3201 hsa-miR-130b-5p hsa-miR-362-3p hsa-miR-4487 hsa-miR-3146 hsa-miR-671-5p hsa-miR-4495 hsa-miR-3198 hsa-miR-5706
hsa-miR-3130-5p hsa-miR-6516-5p hsa-miR-548j-3p hsa-miR-105-5p hsa-miR-708-3p hsa-miR-3606-5p hsa-miR-30b-3p hsa-miR-196b-3p hsa-miR-4447 hsa-miR-3529-3p hsa-miR-2054 hsa-miR-499b-3p hsa-miR-23b-5p hsa-miR-362-5p hsa-miR-548s hsa-miR-6125 hsa-miR-8053 hsa-miR-424-5p hsa-miR-3924 hsa-miR-7845-5p hsa-miR-6889-5p hsa-miR-5584-3p hsa-miR-1268a hsa-miR-3184-5p hsa-miR-570-3p
hsa-miR-3202 hsa-miR-4458 hsa-miR-6838-5p hsa-miR-6760-3p hsa-miR-545-5p hsa-miR-556-5p hsa-miR-513b-3p hsa-miR-4687-3p hsa-miR-516b-5p hsa-miR-491-5p hsa-miR-135b-3p hsa-miR-548ac hsa-miR-4663 hsa-miR-1247-5p hsa-miR-1343-3p hsa-miR-509-3p hsa-miR-196a-5p hsa-miR-6800-3p hsa-miR-148b-5p hsa-miR-301b-3p hsa-miR-506-5p hsa-miR-8082 hsa-miR-548ar-3p hsa-miR-298 hsa-miR-4795-5p
hsa-miR-5589-3p hsa-let-7a-5p hsa-miR-7161-5p hsa-miR-670-3p hsa-miR-1-3p hsa-miR-4709-3p hsa-miR-6864-3p hsa-miR-4640-3p hsa-miR-425-5p hsa-miR-6884-5p hsa-miR-924 hsa-miR-4302 hsa-miR-4745-5p hsa-miR-4433a-3p hsa-miR-4502 hsa-miR-26b-5p hsa-miR-759 hsa-miR-361-5p hsa-miR-4519 hsa-miR-548aq-3p hsa-miR-455-3p hsa-miR-216b-3p hsa-miR-3679-5p hsa-miR-633 hsa-miR-7-2-3p
hsa-miR-6796-3p hsa-miR-6780a-3p hsa-miR-3614-5p hsa-miR-504-3p hsa-miR-29a-3p hsa-miR-6875-5p hsa-miR-378e hsa-miR-500b-5p hsa-miR-7848-3p hsa-miR-4691-5p hsa-miR-6770-5p hsa-miR-378i hsa-miR-422a hsa-miR-6855-5p hsa-miR-616-5p hsa-miR-449a hsa-miR-548d-3p hsa-miR-199b-3p hsa-miR-548g-5p hsa-miR-3680-5p hsa-miR-3609 hsa-miR-1251-5p hsa-miR-4262 hsa-miR-1273h-5p hsa-miR-4531
hsa-miR-3153 hsa-miR-6885-5p hsa-miR-6749-3p hsa-miR-483-5p hsa-miR-7703 hsa-miR-6851-3p hsa-miR-642a-5p hsa-miR-1249-5p hsa-miR-372-5p hsa-miR-1252-3p hsa-miR-1265 hsa-miR-1284 hsa-miR-548p hsa-miR-510-3p hsa-miR-6722-3p hsa-miR-4252 hsa-miR-1205 hsa-miR-651-5p hsa-miR-548a-3p hsa-miR-331-3p hsa-miR-5003-3p hsa-miR-6727-5p hsa-miR-4777-3p hsa-miR-944 hsa-miR-4793-3p
hsa-miR-30c-5p hsa-miR-219b-3p hsa-miR-7152-5p hsa-miR-875-3p hsa-miR-548t-5p hsa-miR-140-5p hsa-miR-4441 hsa-miR-766-3p hsa-miR-1291 hsa-miR-548ae-3p hsa-miR-205-3p hsa-miR-518a-5p hsa-miR-568 hsa-miR-3658 hsa-miR-30b-5p hsa-miR-196a-3p hsa-miR-6514-5p hsa-miR-17-5p hsa-miR-6848-3p hsa-miR-3120-3p hsa-miR-569 hsa-miR-5011-5p hsa-miR-501-5p hsa-miR-4433b-3p hsa-miR-1295b-5p
hsa-miR-4797-5p hsa-miR-548ah-5p hsa-miR-8076 hsa-miR-100-5p hsa-miR-548aj-3p hsa-miR-375-3p hsa-miR-96-5p hsa-miR-5692a hsa-miR-548c-3p hsa-miR-6739-3p hsa-miR-641 hsa-miR-938 hsa-miR-4781-5p hsa-miR-8081 hsa-miR-18a-3p hsa-miR-320b hsa-miR-1203 hsa-miR-378a-3p hsa-miR-5696 hsa-miR-937-5p hsa-miR-185-5p hsa-miR-221-3p hsa-miR-4465 hsa-miR-769-3p hsa-miR-650
hsa-miR-642b-3p hsa-miR-4319 hsa-miR-196b-5p hsa-miR-216a-3p hsa-miR-3148 hsa-miR-15b-5p hsa-miR-6512-3p hsa-miR-3150b-3p hsa-miR-6888-3p hsa-miR-8063 hsa-miR-3650 hsa-miR-4712-3p hsa-miR-6821-3p hsa-miR-675-3p hsa-miR-126-3p hsa-miR-1277-5p hsa-miR-6769b-5p hsa-miR-4744 hsa-miR-6778-5p hsa-miR-4789-5p hsa-miR-5007-3p hsa-miR-615-3p hsa-miR-6795-5p hsa-miR-29b-3p hsa-miR-4282
hsa-miR-4294 hsa-miR-508-3p hsa-miR-95-3p hsa-miR-6750-3p hsa-miR-483-3p hsa-miR-1306-5p hsa-miR-1290 hsa-miR-8084 hsa-miR-3934-3p hsa-miR-3064-5p hsa-miR-155-5p hsa-miR-3190-3p hsa-miR-4478 hsa-miR-7160-5p hsa-miR-7151-5p hsa-miR-4692 hsa-miR-6864-5p hsa-miR-496 hsa-miR-515-5p hsa-miR-4486 hsa-miR-139-3p hsa-miR-4662b hsa-miR-4534 hsa-miR-4794 hsa-miR-6860
hsa-miR-182-5p hsa-miR-4677-3p hsa-miR-3116 hsa-miR-20a-5p hsa-miR-548z hsa-miR-6858-5p hsa-miR-7854-3p hsa-miR-5089-5p hsa-miR-3617-3p hsa-miR-649 hsa-miR-888-5p hsa-miR-4752 hsa-miR-4435 hsa-miR-4526 hsa-miR-3942-3p hsa-miR-374b-3p hsa-miR-219a-5p hsa-miR-215-5p hsa-miR-6839-5p hsa-miR-574-5p hsa-miR-3187-3p hsa-miR-5695 hsa-miR-25-3p hsa-miR-3185 hsa-miR-505-3p
hsa-miR-548v hsa-miR-8066 hsa-miR-6788-5p hsa-miR-4653-3p hsa-miR-3179 hsa-miR-664a-3p hsa-miR-6892-3p hsa-miR-642b-5p hsa-miR-6783-3p hsa-miR-4760-3p hsa-miR-580-5p hsa-miR-6129 hsa-miR-579-3p hsa-miR-129-5p hsa-miR-493-5p hsa-miR-181a-5p hsa-miR-4325 hsa-miR-3130-3p hsa-miR-519b-3p hsa-miR-6735-3p hsa-miR-585-3p hsa-miR-6873-5p hsa-miR-519c-3p hsa-miR-378j hsa-miR-7111-5p
hsa-miR-2467-3p hsa-miR-520h hsa-miR-3124-3p hsa-miR-4644 hsa-miR-6760-5p hsa-miR-548aw hsa-miR-6717-5p hsa-miR-4438 hsa-miR-5698 hsa-miR-4295 hsa-miR-1271-3p hsa-miR-29b-1-5p hsa-miR-3190-5p hsa-miR-597-5p hsa-miR-3126-5p hsa-miR-338-5p hsa-miR-1321 hsa-miR-5681a hsa-miR-3135b hsa-miR-22-5p hsa-miR-494-3p hsa-miR-548u hsa-miR-339-5p hsa-miR-6133 hsa-miR-874-3p
hsa-miR-6839-3p hsa-miR-764 hsa-miR-16-5p hsa-miR-939-5p hsa-miR-7110-5p hsa-miR-181c-5p hsa-miR-448 hsa-miR-6818-3p hsa-miR-3940-5p hsa-miR-1267 hsa-miR-212-5p hsa-miR-655-3p hsa-miR-92b-3p hsa-miR-520b-3p hsa-miR-4303 hsa-miR-651-3p hsa-miR-29c-3p hsa-miR-3922-3p hsa-miR-3145-3p hsa-miR-3972 hsa-miR-1292-3p hsa-miR-630 hsa-miR-760 hsa-let-7i-5p hsa-miR-106b-5p
hsa-miR-4317 hsa-miR-498-5p hsa-miR-103a-3p hsa-miR-4695-5p hsa-miR-4275 hsa-miR-1293 hsa-miR-599 hsa-miR-4731-5p hsa-miR-4696 hsa-miR-6506-5p hsa-miR-323a-3p hsa-miR-1268b hsa-miR-1233-3p hsa-miR-6789-5p hsa-miR-6747-3p hsa-miR-3140-3p hsa-miR-4643 hsa-miR-5587-5p hsa-miR-613 hsa-miR-4309 hsa-miR-499a-5p hsa-miR-5680 hsa-miR-4779 hsa-miR-19b-3p hsa-miR-6798-5p
hsa-miR-204-5p hsa-miR-450b-5p hsa-miR-7156-5p hsa-miR-4279 hsa-miR-3678-3p hsa-miR-4638-3p hsa-miR-6771-3p hsa-miR-4795-3p hsa-miR-4428 hsa-miR-6127 hsa-miR-221-5p hsa-let-7d-5p hsa-miR-3161 hsa-miR-2117 hsa-miR-122b-3p hsa-miR-4769-5p hsa-miR-454-3p hsa-miR-197-3p hsa-miR-4256 hsa-miR-367-3p hsa-miR-1229-3p hsa-miR-8073 hsa-miR-6718-5p hsa-miR-517-5p hsa-miR-552-3p
hsa-miR-208a-5p hsa-miR-4308 hsa-miR-4480 hsa-miR-4652-3p hsa-miR-8485 hsa-miR-3187-5p hsa-miR-509-5p hsa-let-7f-5p hsa-miR-5693 hsa-miR-6752-5p hsa-let-7b-5p hsa-miR-6805-5p hsa-miR-1264 hsa-miR-4738-3p hsa-miR-6758-5p hsa-miR-514b-5p hsa-miR-5582-3p hsa-miR-487a-3p hsa-miR-6076 hsa-miR-208b-5p hsa-miR-526b-3p hsa-miR-1909-3p hsa-miR-5701 hsa-miR-4524a-5p hsa-miR-4748
hsa-miR-208b-3p hsa-miR-4483 hsa-miR-320c hsa-miR-376b-5p hsa-miR-6807-5p hsa-miR-4306 hsa-miR-4254 hsa-miR-4768-3p hsa-miR-125a-3p hsa-miR-6739-5p hsa-miR-548as-3p hsa-miR-3681-3p hsa-miR-6751-3p hsa-miR-612 hsa-miR-4272 hsa-miR-7849-3p hsa-miR-6894-3p hsa-miR-3913-3p hsa-miR-548f-3p hsa-miR-571 hsa-miR-548ao-3p hsa-miR-4472 hsa-miR-4316 hsa-miR-30e-5p hsa-miR-548bb-3p
hsa-miR-4802-5p hsa-miR-3612 hsa-miR-5705 hsa-miR-198 hsa-miR-3666 hsa-miR-4804-3p hsa-miR-6769a-5p hsa-miR-218-5p hsa-miR-6811-3p hsa-miR-6834-5p hsa-miR-520a-3p hsa-miR-6791-5p hsa-miR-7110-3p hsa-miR-6886-3p hsa-miR-638 hsa-miR-5589-5p hsa-miR-24-3p hsa-miR-6501-3p hsa-miR-302b-3p hsa-miR-1224-3p hsa-let-7e-5p hsa-miR-423-3p hsa-miR-6825-5p hsa-miR-3074-5p hsa-miR-4469
hsa-let-7g-3p hsa-miR-646 hsa-miR-6756-5p hsa-miR-567 hsa-miR-4477a hsa-miR-4418 hsa-miR-6731-5p hsa-miR-136-3p hsa-miR-6891-5p hsa-miR-4789-3p hsa-miR-21-5p hsa-miR-582-5p hsa-miR-346 hsa-miR-5100 hsa-miR-3689c hsa-miR-6769a-3p hsa-miR-372-3p hsa-miR-6720-3p hsa-miR-4518 hsa-miR-194-3p hsa-miR-520f-3p hsa-miR-3617-5p hsa-miR-4446-5p hsa-miR-3692-5p hsa-miR-379-3p
hsa-miR-1287-5p hsa-miR-4524a-3p hsa-miR-92a-3p hsa-miR-935 hsa-miR-187-5p hsa-miR-875-5p hsa-miR-7111-3p hsa-miR-5582-5p hsa-miR-224-5p hsa-miR-181b-5p hsa-miR-5000-5p hsa-miR-4520-3p hsa-miR-1252-5p hsa-miR-6165 hsa-miR-208a-3p hsa-miR-1304-3p hsa-miR-2276-5p hsa-miR-21-3p hsa-miR-218-1-3p hsa-miR-6873-3p hsa-miR-7856-5p hsa-miR-524-5p hsa-miR-3123 hsa-miR-1276 hsa-miR-3065-5p
hsa-miR-380-3p hsa-miR-3620-3p hsa-miR-921 hsa-miR-3605-5p hsa-miR-548g-3p hsa-miR-6797-3p hsa-miR-4796-3p hsa-miR-3662 hsa-miR-6511b-5p hsa-miR-4280 hsa-miR-30c-1-3p hsa-miR-146a-3p hsa-miR-4753-3p hsa-miR-3622b-5p hsa-miR-3149 hsa-miR-6507-5p hsa-miR-6132 hsa-miR-383-3p hsa-miR-92b-5p hsa-miR-3663-3p hsa-miR-512-5p hsa-miR-1250-3p hsa-miR-4503 hsa-miR-125a-5p hsa-miR-186-5p
hsa-miR-2682-3p hsa-miR-4278 hsa-miR-4257 hsa-miR-6857-5p hsa-miR-4657 hsa-miR-664b-3p hsa-miR-3941 hsa-miR-423-5p hsa-miR-4649-3p hsa-miR-6742-3p hsa-miR-506-3p hsa-miR-378d hsa-miR-6502-3p hsa-miR-4289 hsa-miR-6888-5p hsa-miR-4251 hsa-miR-3973 hsa-miR-654-5p hsa-miR-3664-3p hsa-miR-652-3p hsa-miR-199a-3p hsa-miR-150-5p hsa-miR-450b-3p hsa-miR-5581-3p hsa-miR-206
hsa-miR-6838-3p hsa-miR-575 hsa-miR-663a hsa-miR-487b-3p hsa-miR-190a-3p hsa-miR-433-3p hsa-miR-296-3p hsa-miR-4777-5p hsa-miR-5193 hsa-miR-6088 hsa-miR-3691-3p hsa-miR-4699-5p hsa-miR-4713-3p hsa-miR-4524b-5p hsa-miR-376a-3p hsa-miR-6809-3p hsa-miR-466 hsa-miR-4637 hsa-miR-5192 hsa-miR-3152-3p hsa-miR-595 hsa-miR-34c-5p hsa-miR-98-5p hsa-miR-4320 hsa-miR-6792-3p
hsa-miR-766-5p hsa-miR-5004-3p hsa-miR-4517 hsa-miR-548f-5p hsa-miR-7852-3p hsa-miR-4723-5p hsa-miR-5684 hsa-miR-1304-5p hsa-miR-548x-5p hsa-miR-4763-3p hsa-miR-7150 hsa-miR-504-5p hsa-miR-1207-5p hsa-miR-6728-3p hsa-miR-5586-3p hsa-miR-4482-5p hsa-miR-4273 hsa-miR-6719-3p hsa-miR-5000-3p hsa-miR-183-5p hsa-miR-148a-3p hsa-miR-92a-2-5p hsa-miR-3689a-3p hsa-miR-203a-5p hsa-miR-152-3p
hsa-miR-3159 hsa-miR-6856-5p hsa-miR-6756-3p hsa-miR-363-3p hsa-miR-544a hsa-miR-744-5p hsa-miR-20b-5p hsa-miR-939-3p hsa-miR-4791 hsa-miR-5591-3p hsa-miR-6516-3p hsa-miR-587 hsa-miR-30e-3p hsa-miR-106a-5p hsa-miR-30a-3p hsa-miR-148b-3p hsa-miR-193b-3p hsa-miR-1228-5p hsa-miR-6131 hsa-miR-1266-5p hsa-miR-4668-3p hsa-miR-584-5p hsa-miR-5787 hsa-miR-3660 hsa-miR-512-3p
hsa-miR-6510-3p hsa-miR-4436a hsa-miR-191-5p hsa-miR-16-1-3p hsa-miR-137-3p hsa-miR-378a-5p hsa-miR-8077 hsa-miR-607 hsa-miR-4764-5p hsa-miR-3168 hsa-miR-6754-5p hsa-miR-4462 hsa-miR-661 hsa-miR-8068 hsa-miR-1225-3p hsa-miR-340-5p hsa-miR-363-5p hsa-miR-4305 hsa-miR-125b-5p hsa-miR-301a-5p hsa-miR-23a-3p hsa-miR-3160-3p hsa-miR-3663-5p hsa-miR-4324 hsa-miR-6792-5p
hsa-miR-4782-5p hsa-miR-767-5p hsa-miR-6836-5p hsa-miR-548aj-5p hsa-miR-3934-5p hsa-miR-7851-3p hsa-miR-6780a-5p hsa-miR-658 hsa-miR-6500-3p hsa-miR-876-5p hsa-miR-657 hsa-miR-328-3p hsa-miR-4793-5p hsa-miR-561-3p hsa-miR-648 hsa-miR-4746-3p hsa-miR-877-3p
